H3K79me2 osteoblast hg19
Homo sapiens, Enrichr library ENCODE Histone Modifications 2015

Set type: genes marked by a histone modification in a cell type, from ChIP-seq
Resource: http://genome.ucsc.edu/ENCODE/downloads.html

Genes (2000):
NIT1, PNPO, SNORD46, TRIM21, MIR3656, EBP, KCTD2, MT1X, FPGT-TNNI3K, PEX7, SLC16A13, PEX16, MTFR2, LAMTOR2, IFT70A, MAGEH1, LOC84856, MTRF1, SHISAL1, SCPEP1, WASHC2C, TMEM43, TRMT10B, RPP25L, RAD51AP1,
RFX5, FXYD5, ZNF419, CLIP3, LOC147804, PEX1, FAM234A, RFLNB, MYBL1, LOC100134868, WRAP73, RNF103-CHMP3, XAF1, ZNF726, EPSTI1, SLC25A6, TXNRD1, MRM3, PACS2, CCDC174, OVCA2, PIP4K2C, PRKCSH, TIMCC, BLOC1S1-RDH5,
TP53TG1, ZFP1, CFAP299, TIPE1, IKBKE, LOC643837, BRF2, SLC2A6, RAB3A, CCNDBP1, GON7, RNF5P1, TAF6, DDB2, HMGCL, HSCB, C19orf25, SNORD93, RPL37A, BTN3A1, SLC46A3, PPP6R2, ID1, WNK4, MIRLET7C,
JMJD8, RRP7BP, TSLIG3C, POLR2K, PCBP1-AS1, ANKRD36, IFT81, TOPORS, MCEE, ZNF808, LOC652276, VPS9D1, IFTAP, CCDC28A, MIR550A3, MLLT10P1, ALDH16A1, METTL26, PHF7, ZNF213, VPS45, EXO5, CCDC124, KRTAP2-2, RPL18,
CMBL, GLRB, ZNF530, HYOU1, ZNF684, DHX40, MAGOHB, SLC25A5, LOC100306951, MT1E, RTL8C, QNG1, TMEM167A, CENPV, UQCRC2, ZNF70, THAP5, MIR212, NIT2, COA4, ANKRD9, IER5L, MSH2, SPA17, ZNF433,
MIR762, TNFRSF14, TBX2, PAAF1, METTL2A, TYRO3, SNRPD2, ZNF229, FIZ1, DET1, LIPA, LOC145216, NDUFAF8, ZNF529, SNORA56, PRICKLE3, EFCAB6, DEMA1, ZNF74, MT1L, CWC15, CYP4V2, KCNG1, TRMT1L, STYXL1,
PGPEP1, CTPS2, ARHGEF10, PXMP2, ATP1A1-AS1, SARS2, JTB, CIP2A, COLGALT1, PCYOX1, TPT1, SCO2, MRPL28, RFXANK, LYRM7, SNORA23, SH3BP1, TMEM256, MIR18A, PER1, TSGA10, CENPK, MLKL, LOC100128398, SNORD25,
NLGN2, ARMCX4, SLC8B1, EGR3, RPAIN, SMIM8, ACER3, LARP7, ESR1, ESR2, MIR4749, DENND2B, SERGEF, CDCA8, MIR4486, DNPH1, ZNF501, ZNF550, SHMT1, ADIRF, ARHGAP33, DPY30, NDUFAF5, PPOX, SLC12A9,
ANGPTL7, UPF3B, MIR629, PDCD11, OSCP1, ZNF503, DUSP2, MRPS18C, TADA2A, SFXN4, MIR19B1, CSTPP1, MIR4700, ZNF398, BLOC1S4, KIN, HDHD3, POLD4, CARD8-AS1, SPATA7, LINC00339, ARMCX6, TRAM1L1, TUBB4B, WBP1,
EMC1, TST, PIR, LOC100507589, MRTO4, FERRY3, HEATR6, PARP9, MIR663B, ALAD, ESF1, CHLSN, UQCR10, YPEL3, CRELD2, MIR3202-1, ZNF830, BRCA2, MLH1, EIF3K, NPHP1, MIR4646, SAYSD1, PPP1R13B, PABIR3,
WASHC2EP, LOC100130705, DRC9, LYRM9, PABPN1, ANKRD1, USP39, GPR39, MPHOSPH10, CHMP6, HACD1, MIR532, LOC100190939, ZNF784, ATN1, APBA3, SACS, ACACA, C1S, PTTG3P, RPUSD3, HNRNPH3, MPI, RFC5, ADAMTS7,
CLSPN, LOC641298, RRP12, BORCS8, HROB, LINC00467, TTF2, PFAS, C6orf132, THAP7-AS1, CCDC138, L2HGDH, EFS, LMLN, GABPA, NADSYN1, SSR4, MIR1908, CIT, SLC25A32, ALPK1, HASPIN, USF1, UBTF, MYCBPAP,
GSTT1, CTNNBIP1, FANCE, KLHL17, ABHD6, RPS23, PRIM1, ZNF667, KLF10, IFT70B, YEATS4, KRTAP1-5, R3HDM4, NENF, ZSWIM4, ALG8, NOP9, TRAPPC11, ANTKMT, AHSA1, NR2C2AP, AAAS, RAC2, KRTAP1-1, ARF5,
PIMREG, RNF215, GINS4, TTC12, ANKRD20A5P, RMND5A, PYGO2, MTRNR2L3, TMEM192, SNORD15B, IFT56, DECR2, SPC24, SNORD83A, MGC72080, TRAPPC4, SMPD2, GLYCTK, INO80B, ZBTB4, DDX12P, SNORD72, LOC729799, LOC100131733, PNPLA4,
UBA7, TMEM35B, C1orf56, RANGRF, MIR491, TXNRD3, TUFM, ABHD11, VIPAS39, FSAF1, MIR3198-1, MCM5, ITGA10, SNORD21, SLC39A11, ZNF37A, EXOC7, INPP5K, DSCC1, SNORD2, NABP2, PLCXD1, SHISA5, LPCAT4, FNDC4,
KDM8, MIR550A2, CDK11B, MIEN1, LOC678655, CAD, GHRLOS, ZNF570, H4C8, CYCS, RETSAT, SNORD100, RPS27, RFNG, ZSCAN21, MAPDA, TMEM50B, B9D1, THEMIS2, ZNF266, FIBP, NSL1, H4C9, USP1, DUSP23,
VPS33A, SPAG5-AS1, NAXE, SPATA25, BTBD19, PPP2R3B, GDF15, VPS11, GNAS, DCLRE1B, ATG4C, DNAJC9-AS1, MAT2A, DPRXP4, KCTD4, HECTD3, MIR188, CCDC57, TBL3, ECT2, GTF3C6, MIR4633, MROCKI, HSPA1L, ASPSCR1,
MMP19, SYDE2, MIR4690, ZNF528, ZIK1, OTUB2, ANGPTL3, LOC339803, MT2A, SV2A, LOC100144603, SEPTIN7P2, FAM185A, PMVK, ALG3, POU2F2, SNORD58B, ORAI3, IFIT2, INKA1, NUDT16L1, MIR3648-1, KLF2, POLE, RPS20,
MIR500A, ZNF283, VCF2, ZNF568, PTCD3, TRIM5, TMEM161A, SECISBP2, SUPT4H1, ERMARD, LOC401164, TNRC6C, ZNF487, BOLA1, ALG6, ZNF790, PIGY, INO80E, SIRT2, IL12A, TREX1, RBFA, TCEAL3, BCAS3, SERPINE1,
NUBPL, ZNF181, FBXO43, GIN1, TRNP1, POLDIP2, PHB2, DYNLT2, LOC100506844, MIR561, METTL15, ZNF485, SNORA26, DHCR7, EPM2A, BECN1, MSTO2P, LOC441242, LOC100507557, MIR3202-2, ZNF519, CYB561A3, COMMD1, AMZ2, GNG3,
SNORD1C, DYNC2LI1, CCDC163, N4BP2L2-IT2, ATXN7L1, PHYH, SAFB2, MIR146B, IFITM2, BTF3L4, ZNF821, ACP2, TRAIP, SAC3D1, MRPL45P2, TMEM62, PMS2P1, ZNF836, ZNF573, EXOSC6, JMJD7, FIBIN, MIR301B, ULK2, PPCS,
PEX11A, LOC641367, FAM218A, SNORD45B, CC2D1A, CROCCP3, PSME3IP1, PTGS2, KRT8, STARD5, TMEM205, TWNK, SNORD108, SCARB1, BORCS8-MEF2B, FAM89A, ARSA, TFPI2, ATXN7L3, MIR4744, ANKRD29, ZNF593, RABEPK, SHPK, ZNF607,
MED29, TSPAN9, MIR3188, SNHG1, RENBP, DEPDC5, PDCD2L, FCSK, ZNF276, ESM1, RGPD8, INO80B-WBP1, OGFOD3, ZNF786, CTSK, GTF3C3, GOLGA1, ARL2, ZNF880, RARG, CLDN11, CCDC83, NOP16, PPP1R7, LARS2,
DGCR6L, GINS3, LIMK2, METTL1, CCDC40, TIPIN, PMS2CL, LOC100133091, LOC100505622, TYK2, ETFDH, SNORD26, OPA3, PCOLCE, SNORD64, MPP4, ATP5MK, BRI3, QTRT1, TAS2R20, CD63, NYNRIN, MIR330, PARP16, ZNF500,
TNFRSF12A, MLLT6, DDX60L, C11ORF48, DNAJB9, FANCA, MRPL54, TSFM, SPTAN1, HSD52, WASHC2A, PRTFDC1, TOP6BL, ERMAP, ZGRF1, DPCD, SLC35D4, SMUG1, BRCA1, TATDN3, TBC1D7, RNASEH2A, TYMS, CHD8, GAREM1,
TMEM240, RARRES1, LOC100506930, NLRP14, SLC25A19, TMEM219, SNORA3A, HAUS5, ACOT2, B4GALT2, KARS1, NAGA, MMACHC, PAN2, PUS7L, MAPK7, FBXW9, ZNF610, JMJD7-PLA2G4B, PIGB, LCMT2, GBA1LP, TBC1D16, SKA1, MRNIP,
CENPM, LANCL2, HSPB2-C11orf52, POLR2H, STARD10, KLF5, IGFBP6, IRAG1, LHPP, SUOX, IRF2BPL, SNORA50C, RPS25, ZNF799, ROGDI, TOR2A, RHBDL2, DNAH3, TK1, ENPP2, RBM48, TMEM41A, PSME3, SNORA36A, IRX2-DT,
AARS2, PIGH, RAMAC, SNORA64, RGS2, ERLIN2, FIGNL1, OAZ3, LOC100133445, ZNF552, TCIRG1, KCNE4, EEF1DP3, CENATAC, ADAT2, LOC100507466, SNORD27, LGMN, IGHMBP2, PARP3, AGBL3, SNORD4A, ZNF492, RALGAPA2, CFAP61,
PRR14, MIR4315-1, COX7C, AFMID, GID4, ZNF596, MPV17L2, ZNF18, USP18, PRXL2C, GNPDA1, ZNF619, CCDC59, RXFP4, SIRT5, DUT, PCDH9, ATP5IF1, ECHS1, NATD1, ZNF165, APOBEC3F, CCDC51, MIR4730, TOP1MT,
CLCN2, NBPF15, KRTAP2-1, GJD3, DHRS7B, TUBB2A, UNC45A, SLC71A3P, GNPAT, ZNF418, ZDHHC14, DNAJC10, MYG1, GTF2H2C, MIR4280, ACOT11, ZNF483, ASB3, ZKSCAN4, MRPL4, DBF4B, CHCHD5, MRE11, CHML, SNX32,
TMEM140, MRPS23, PPARG, LOC100505746, ZFP3, RFC4, MSANTD3-TMEFF1, MRPL47, SLC25A16, GP1BA, SNORA33, CD24, TK2, DPH6, RSPH3, PEX3, SLC38A9, HOMEZ, SNORD38A, EOLA2, ASPHD1, SCARNA2, DUS1L, ACY1, POLR2A,
OXTR, PHF19, POLR2J3, TTLL1, PRDX2, SPATA20, ARHGAP35, PITPNM1, DNAJC18, PDIK1L, LINC00471, ZNF585A, FDXACB1, SNORD71, GFOD3P, ALKBH2, CARD10, ADHFE1, HSPB2, ZNF544, CLPP, LOC100505687, PROCR, PKD2L2, IFT27,
LOC344967, SMIM29, SNORA17A, GSTP1, CFAP300, GPS1, D2HGDH, LRRC37B, APBB3, SNORA61, ECSIT, USE1, CCDC25, SHOX, HDAC8, DNASE2, ZFAND4, EFHC1, CNTNAP1, GPAM, AGPAT1, SCARNA9L, SLC26A1, RACK1, ENTPD3-AS1,
PEX10, B3GALNT1, PILRB, C12orf56, FBXL19, SETMAR, IFT22, TMEM169, KRT10, CYBA, LIAT1, S100PBP, MIR4796, HNRNPL, TRHDE, SCML2, DNAL4, LOC389906, CIART, PRMT3, RPP40, REX1BD, VIT, MIR1910, N4BP2,
NSUN5P2, DDX51, ANKRD30B, LOC100506874, MAN1B1, EIF4EBP3, TP53, MIR22, LOC387723, TUBE1, ARMC7, NGDN, TUSC1, ADCY4, PWAR5, EXOSC5, ZNF845, MIR130B, LOC642361, SIRT6, NLE1, CYBC1, NDUFB5, TEKT4P2, SNORA69,
IFI27L2, KCNJ14, CCDC15, MRPS21, SLC13A3, BRME1, GLOD4, LY6S-AS1, SEMA4F, LOC100130992, NBR2, ZNF788P, CCDC144BP, BCKDHB, PICK1, CFAP410, RING1, TRIM61, NHLRC1, HOXC11, NLRX1, ZNF223, MRPL46, RABEP2, ATP5F1D,
LOC100128881, EDEM2, RBM15B, SNORA60, ATP5ME, ATP5F1C, TMSB4X, LOC100506033, HEBP2, SGSH, E2F6, BRSK1, WBP2, IFIH1, RMND5B, TMEM88, LIN37, MRPL43, RGPD5, RPAP2, H4C11, E2F8, KCNK6, STX5, NIF3L1,
TRAPPC2B, NOL3, LINC00852, EPM2AIP1, RBM43, PRPF31, DTWD2, CCDC146, LOC100130890, P4HA3, SNORD110, STAG3L4, DPP3, ZNF571, SFTA1P, CEP131, PTGR2, SFR1, ATP5F1A, DRP2, ZNF324B, P3H1, PCGF2, IFI30, SNORD105B,
MIR564, VCPKMT, KIF27, MAN2B2, NEK2, CDKN3, CENPH, DELE1, CCT6B, SNORD28, MIR4519, TEX9, SNF8, SYF2, KDM4D, LOC100130987, MIR660, ZNF225, LOC730101, H1-2, C1orf50, GRK3, MPST, TFPT, APOBEC3D,
CCDC122, RUSC1, CEP76, CENPQ, PIF1, FBRS, ETFRF1, MIR3193, DTYMK, INPP5B, AKIP1, METTL25, NSUN5, ZNF567, ACBD4, DUS3L, RCE1, PXMP4, ABCA1, PIGZ, MINDY1, LOC81691, SCARNA27, MCOLN1, ZNF665,
ATG4D, RPS6KB2, H3C4, ANGPTL5, CUEDC2, ARL2-SNX15, TMEM18, FRG1BP, ZC3H6, FITM2, COL1A1, SNORA27, ZNF670-ZNF695, ZNF222, LRRC45, LOC220729, SNORD95, PAF1, MIR4305, UPF3A, LOC728323, ABCA8, PRMT6, DTD2, TTC38,
CCDC142, ATRIP, PCGF6, LOC219347, TOMM40L, MYBL2, MIR19A, BTBD2, SLC25A5-AS1, GCDH, TIMM23, DPH1, MDH2, AHI1, RPL23AP53, PARP14, MIR132, MORN4, MIR4636, ZBTB37, FOXRED2, LDAF1, FDX2, SCARNA15, GLMP,
PLP2, LRWD1, ZNF329, DDX21, GPN2, MTMR11, MBLAC1, ANAPC1, GALNS, MOGS, LENG1, ORC1, MICOS13, BCL7C, TUBA1B, YIPF1, POP4, NAT14, BLOC1S1, PRP4K, SSBP2, POLR1H, TMEM97, ZSCAN22, CDC42SE1,
EVI5L, SETDB1, ARL10, ZNF358, SLC26A11, MCM2, LOC100507091, IL6, ZNF252P-AS1, EPB41, ASB13, TCTN1, CITED2, HIGD2A, NOP2, TMEM44, EFNA4, H2AC7, EXO1, NOTCH3, SCARNA6, RIPK3, PLD3, TRMT2B, LOC100272228,
MIR589, IL3RA, LOC100294362, TAF6L, SNORD105, FAM3A, MALT1, SNORD82, USP40, SNORA28, ZNF493, PLEKHG2, CPA4, PRPF38A, SUMF1, SH3BGR, SPIN2B, SPATA2L, GAA, MIR663A, RPL23AP64, RPL12, PLCD1, ALG9, UTP23,
CCDC22, PPP2R5B, GCAT, ST20-MTHFS, RDH5, ZNF761, TMEM147, GLIPR1L2, EPB41L5, ZNF431, MIR24-2, SNORA71A, ZFP69B, NAP1L5, TRAPPC5, MTRNR2L4, CSPG4, ROCK1P1, ID3, ABHD8, DDX60, SBDS, MFSD8, IDUA, MIR26B,
CEP162, METTL27, SNORD88C, TMEM141, GTF2H2C_2, KRTAP2-4, MED24, OXSM, ANAPC16, ABHD15, MIR4315-2, GAS5, WDR19, CLEC11A, FPGT, HSD3B7, SP110, MIR23AHG, CCN5, TMEM106C, OCIAD2, ZNF432, KRI1, EPHX1, ZNF28,
H1-10-AS1, LINC02915, ZNF319, RRN3, LOC158376, LOC728554, CHST14, FKBP10, TEAD2, ENDOV, LOC100652768, MIR3146, MRPS7, RBM42, KLHL27, MIR502, DUSP18, CHCHD4, FAXDC2, POLR1A, SNORD59B, TRIM65, TERF2IP, SDSL, UBL7,
SNHG8, DEPTOR, MAN2A2, CYP2R1, PLCD3, SNORD59A, ELP1, SKA3, EXOSC10, BPNT1, NEURL4, CHKB, IRAK1BP1, LOC440288, MSRB1, H3C6, CHCHD7, CCL2, RAB36, MIR4714, DTX3, PPP1R26, TESK1, ZNF300, TSPAN17,
DDA1, HDDC3, TMEM42, HOOK2, PDCL3, ALG10B, MRPL41, PCIF1, MED16, CZIB, LPIN3, LOC284440, TOB1, RPS21, MAGEE1, MIR3189, ATP13A2, ZNF37BP, ZNF658, ASB16-AS1, C4orf46, XRCC4, BRD3OS, SNX15, TMEM209,
PLD2, FUCA1, ZNF429, RNF32, XAB2, NIPSNAP1, FTL, SLC39A3, NDUFV1, ZSCAN29, SLFN5, ABRAXAS1, POLR2J4, CARMIL1, TOPBP1, MAPK3, ZNF503-AS2, LOC100132707, GRWD1, HIRIP3, RBM5-AS1, AZIN2, RAD51, LZTR1, MRPL9,
SNORD54, RBBP9, GMIP, NUP88, HAUS1, LBX2, SCARNA17, POLD1, SBNO1, TPGS1, MIR155, SLC3A2, C2orf42, MIR23A, FDXR, NT5C3B, TMCO4, SAT1, CHTF18, ZNF764, STEEP1, SNORD104, LRRC8E, PIK3IP1, NDRG3,
LYRM2, CBR1, SNORD101, SPEF2, NECAB3, PRAF2, SLC4A1AP, GCC2, URGCP, ENGASE, MIR20A, ZMAT5, NSMF, C1orf54, RPA2, ABCC3, BCKDHA, SPRED3, DMAC2L, CNPY4, DNAJC4, FLVCR2, IRAK4, WDR18, JOSD2,
GSTK1, SLC25A20, LINC02908, DMAP1, BSCL2, WDR93, TRAPPC2L, DDX54, SRGAP2B, NEK4, LACC1, FRS3, LOC100506801, PSAT1, C17orf58, DRG2, DCPS, MIR1292, FLAD1, MTX1, NLRP10, LINC00161, ACOX3, PINK1, PKN3,
KDM3B, DDAH2, LOC100288069, CFAP20DC, CXCL2, BCAS4, SHLD2, ZNF480, CC2D2A, MATCAP1, FAM111B, HMCN1, RNF32-DT, DRC10, LINC00685, HEMK1, SS18L1, TOB2P1, RMDN1, PASK, H1-0, AGA, MOSPD3, ATG16L2, MAP3K7CL,
MRPS11, SVBP, CETN3, STX1B, ZNF547, MAPK13, ZNF765, ENTPD5, MMAB, MRPL11, POLR3GL, RPL23AP7, RPUSD1, CCDC159, ST20-AS1, TMT1A, NDUFA7, ZNF630, MIR1305, LOC283392, LOC100379224, MTARC2, HNRNPA2B1, IRF3, TTC28,
MIR3944, JUNB, LOC400927, EIF1AD, ZNF425, GPRASP2, SMARCD1, COQ8A, COPS7A, PBLD, ZNF471, NELFB, ZNF100, EOGT, CCDC169-SOHLH2, HUS1B, ANKRD33B, TMA7, SNORA13, SLC27A4, CEP78, LOC729156, ZNF653, C20orf96, CIBAR1-DT,
ZNF561, SPC25, ALG10, WHAMMP3, LCA5L, SPR, LOC100127983, AP4E1, GSTA4, TBC1D32, MIR92A1, CTF1, LOC100505761, LOC100129845, RPL30, INTS15, ZMYND12, LEKR1, LOC144438, SNORD55, DTX3L, SNORA16A, HSPBAP1, PLEKHM1P1, PRKRIP1,
ST20, LOC401431, ZNF440, SHISA4, IFI35, TNFAIP2, DPY19L3, SORD, ZNF527, UBIAD1, SNORA24, TRNAU1AP, ZNF554, PSMA7, UQCC3, CDK11A, GGT7, ZNF414, UBE2Q2P1, RBM8A, MRPS15, NT5C, CHMP4A, C19orf47, MXRA7,
APOBEC3C, KIAA1614, AP3M2, CTC1, PEAR1, THOC3, AMN1, WDR70, ATPAF2, TUT1, SLC25A42, VMAC, TXNL4B, WFDC3, STARD9, ZXDA, PMAIP1, VPS25, MIR1-2, ALDH6A1, ZNF584, TRMT112, ANKRD26, CDR1, ALKBH6,
RUSF1, NKX3-1, DNAI3, MYL12B, NAGPA, MVK, ZNF382, PIK3R3, SLC67A1-AS, DNAI7, IMPA1, TRPT1, ISOC1, TEPSIN, GPN3, SNORD50A, MTMR4, DNAJC28, PHGDH, ATP6V1F, CABYR, SNORA71E, ACAA2, TCTN2, CLBA1,
GPD1L, AP4B1, FAM220A, ZNF395, UROD, IQGAP3, ABCB8, HIP1, CFAP36, TDRKH, LOC100505648, RHOD, UNC50, EIF2D, CHD3, THAP7, LRP3, ZNF345, ZNF717, GATB, RABL2A, LINC00273, HMG20B, EIF1AX, SAFB,
H2BC7, CSTF2, DYNLT2B, S100P, PPIH, STARD8, SNORD34, BTN3A2, ZNF578, ZNF48, ATXN7L2, SNHG7, TRMT44, ABTB1, DOK4, CMAHP, TROAP, MIR4745, FAM117A, CFAP210, KLF11, LOC100505666, FAM50B, COQ10A, ZNF579,
PIH1D1, ELMOD3, SNORA68, POP7, NRROS, DHRS4, ZNF814, MIR4322, LOC100289341, CLN8, MFSD2A, STRA13, KCTD13, PPIL6, MIR708, ERLEC1, LOC339874, DHX37, WWOX, LOC653513, TPCN1, SPHK2, RPS28, SRM, PFDN2,
LOC100506178, PYCR1, PROCA1, AFG1L, MNS1, LINC02913, MTX3, ST8SIA4, SNORD65, STAG3L2, RFC2, NARF, AKR1A1, ZWINT, IRAK2, SMIM10, CCR10, CPOX, ATP9A, HNMT, CFAP251, CROT, FAM234B, GDE1, RAB3IL1,
THBS3, RABAC1, PMS2P4, MACROD1, LOC148189, ATP5PF, TEX22, TGIF2-RAB5IF, LRRIQ3, CIAO3, ASCC1, LOC100499489, NR1H3, TMED11P, UTP14A, ACTR5, POLR2I, CLPB, SNORD35B, RAPGEF3, PTPN6, ZFP36L1, TMEM138, TTC31, TCEAL9,
GLMN, ARL6, ZBED5, LOC100630918, HYI, TRPM4, NFKBIB, ZNF613, SEC16B, C8orf33, MXD1, VPS37D, ATG10, ZNF331, SLC25A39, LOC646471, IFITM3, BTN2A2, VMA22, ERI2, CBX8, LOC100506385, MIR4669, PKMYT1, TARS2,
DDI2, IL11RA, MRI1, STX8, SNORA30, BBOF1, POLR2G, BCL9, HSPBP1, ISM1, ZNF740, ESS2, MLF1, DNAH14, LOC100288637, SEMA3A, DNAJC27-AS1, NDUFA1, SNORA6, PPIL3, TMSB10, NDUFAF1, LARGE1, MLLT11, BCKDK,
EMG1, RTL8A, DLGAP1-AS1, ASAH2B, SNORD17, RETREG2, ZNF10, EEF1AKMT1, SNORA10, SDHAP2, ARRB1, MORF4L2, CYB5R1, PHOSPHO2-KLHL23, TMEM231, SNORD8, SLC49A3, PRDX5, DYNLT3, AHI1-DT, TAF9B, CFAP68, MTIF2, ZNF594, FAM229B,
LRSAM1, MVB12A, MED18, ZNF670, TARS3, ZSCAN23, MRPL50, DNTTIP1, RITA1, SAT2, POM121C, GPHRA, TMEM107, LOC284385, DNAJC9, GUSBP4, AUNIP, KMT5C, NUDT22, C12orf43, PHOSPHO2, DHX38, DENND6B, ADAMTS13, ALG14,
PLPPR2, RAB4B, MIR27A, THOC5, COL7A1, PRUNE1, SNORA70D, PYROXD2, FAM216A, CHKB-CPT1B, STK11IP, LIPT1, LOC401397, EEF1AKMT3, MIR550B2, SPAG5, SAMD11, ZNF252P, SERP2, HELQ, SDHAP1, ZNF624, PFKFB4, SNORA7B, ALKBH8,
PEX6, KDM2B, LOC100130894, ERCC4, MRPL21, ZNF468, CEP19, WRAP53, SNORD45A, FIS1, MTMR14, SNORA67, ZNF747, FBF1, PECR, MIR4762, CCDC169, ZNF677, PIGX, ABITRAM, ZNF214, ZNF502, RNF113A, UBR7, UGGT2,
MRPL38, UBQLN4, CTNS, SGF29, NEU3, MIR320A, ZNF486, NOP56, PMS2P5, DHODH, NGLY1, LOC375295, PUS1, ING4, MIPOL1, TPRG1L, OCEL1, BBS1, ULBP2, EOLA1, YJU2, SNORD102, OTUD6B, TINAGL1, LOC645513,
NFKBIA, STBD1, CFAP52, ALKBH4, S100A2, CXCL3, DORIP1, ZNF510, PRR7, TPR, ZNF343, ZNF354B, COX10, PIGM, ZNF101, WDR31, LOC284801, DYNC2I2, C1orf53, SOCS1, RAB4B-EGLN2, TYW1, TRAPPC6B, LOC284023, SNORD10,
ZNF234, DNAJC27, SLC35A4, PSMB6, TSPAN13, RABL2B, RWDD4, TEDC2, SNORD32A, PPWD1, ANKRD34A, ZNF442, TAPBPL, PARP2, LOC100506474, SNORA80B, SIGMAR1, ATP5MGL, MYPOP, LOC100130581, MIR3687, GRN, NRSN2, ZDHHC4, SNORA44,
TSPAN6, SWT1, BABAM1, ZNF189, MIR4263, GEMIN6, ZNF557, LPCAT3, MRPS12, TBCB, SPOUT1, PRECSIT, RNF144B, TIMM17A, TMSB15B, GGT5, ZNF829, ASMTL-AS1, TOE1, ETV7, CYTH2, COA5, SNORD33, HEXD, PPM1M,
GMPS, TMEM256-PLSCR3, LOC391322, HYAL3, ANKRD30BL, POLL, RAD9A, LOC100507462, RSPRY1, RAD51D, VEGFB, ZNF823, FOXN3, FAHD2A, PYGL, LOC100130950, TTPAL, UBE2D4, SCLY, ALG12, ERGIC3, ZNF768, CD9, SNORD52, MRPS17,
SLC35F2, ZNF879, DOT1L, NOC4L, COPG2, FANCF, CAMTA2, POU6F1, LIG1, LOC595101, LOC100506469, H1-10, PLSCR3, POLR3D, CLN3, RMI2, CSAD, UNKL, NAA80, DCAF13, GUSBP11, MMUT, LINC00115, TIRAP, ZNF77,
CCP110, PIDD1, CHEK2, SNORD50B, COX17, MIR125B2, P3H3, COMMD4, MRGBP, RRN3P3, SHKBP1, KDM6B, TMEM67, LIN52, NDUFA3, GPRASP3, ZNF284, COQ7, BANF1, PODNL1, MIR549A, PXYLP1, LOC439994, CIMIP6, ATP5PD,
MIR570, LOC728190, CD320, PRXL2B, SLC43A3, SNORD74, BAP1, LRFN4, HELZ2, FAM151B, DRC4, CIBAR1, IL17RC, ATP5F1E, ZNF470, TPRKB, CCDC134, CENPI, SLC66A3, ACADS, ZNF563, GET3, ARL6IP4, PGM2L1, SNORD58A
